Organism: Mus musculus
Source: MSigDB 2026.2.Mm, BioCarta pathways

Members (6):
Ccl11, Il5, Csf2, Ccr3, Ccl5, Il3

Gene set: BIOCARTA_EOSINOPHILS_PATHWAY
The Role of Eosinophils in the Chemokine Network of Allergy
